3-demethylubiquinol 3-O-methyltransferase activity
Xenopus tropicalis, Gene Ontology annotations

Catalysis of the reaction: a 3-demethylubiquinol + S-adenosyl-L-methionine = a ubiquinol + S-adenosyl-L-homocysteine + H+.

Identifier: GO:0061542
Synonyms: 3-demethylubiquinol-n 3-O-methyltransferase activity
Parent terms: is a O-methyltransferase activity; is a S-adenosylmethionine-dependent methyltransferase activity
Aspect: molecular function
Evidence codes: IBA biological aspect of ancestor; IEA electronic annotation

Genes annotated directly (2):
- coq3 (coenzyme Q3 methyltransferase): enables, IEA
- gxylt1 (glucoside xylosyltransferase 1): enables, IBA
